Organism: Homo sapiens
Source: Enrichr library GO Biological Process 2026
Set type: genes annotated to a Gene Ontology biological process
Resource: http://www.geneontology.org/

Genes (9):
ASIC1 ASIC2 ASIC3 PKD1L3 PKD2L1 SCNN1A SCNN1B SCNN1D SCNN1G

Gene list: Sensory Perception of Sour Taste (GO:0050915)
